Organism: Danio rerio
Source: FishEnrichr library Phenotype GeneRIF Predicted zscore
Set type: genes predicted for the term from their co-expression with genes already linked to it

Genes (53):
ackr3b, ajuba, akt2, amotl2a, arf1, boc, ccnd1, cnn2, creb3l2, ctnna1, ddx39ab, dusp6, dvl2, ehd1b, elavl1a, ephb4b, etv4, fbl, fgfr1a, fzd7a, fzd7b, gas6, gspt1l, id1, ism1,
itga5, krt8, lamb1a, lfng, metap2b, net1, panx1a, pard6gb, plxnb2a.1, rac1a, rbmx, rock2a, ror2, ryk, s1pr1, sae1, slc43a1a, smarca4a, smo, snai1a, snu13b, ssrp1a, vangl2, vclb, wls,
wnt5b, yap1, ybx1

Gene set: skeletal system morphogenesis
